# malaria, cerebral

Organism: Homo sapiens
Source: Harmonizome dataset GAD Gene-Disease Associations
Set type: disease
Association: gene-disease associations curated from genetic association studies
Measurement: genetic association by data aggregation from genome-wide association and other genetic association studies

Genes (14):
TLR9, TIMD4, IL12B, HAVCR2, HMOX1, IFNGR1, IL12A, CR1, ACE, ACE2, HAVCR1, TLR4, PECAM1, TLR2
